Myopathies, Structural, Congenital
Homo sapiens, Comparative Toxicogenomics Database

Identifier: MESH:D020914

Marker or mechanism genes (9):
- BIN1 (bridging integrator 1): PMID 17676042
- CCDC78 (coiled-coil domain containing 78): OMIM 614807
- DNM2 (dynamin 2): PMID 17376685
- MTM1 (myotubularin 1): PMID 17376685
- MTMR14 (myotubularin related protein 14): OMIM 160150
- ORAI1 (ORAI calcium release-activated calcium modulator 1): OMIM 615883
- RYR1 (ryanodine receptor 1): PMID 17376685
- STIM1 (stromal interaction molecule 1): OMIM 160565
- TPM3 (tropomyosin 3): OMIM 255310
